# cyst

Organism: Homo sapiens
Source: Harmonizome dataset TISSUES Text-mining Tissue Protein Expression Evidence Scores
Set type: tissue
Association: protein-tissue associations from automated text-mining of biomedical literature
Measurement: association by text-mining

A body resembling a cyst: as a 1: capsule formed about a minute organism going into a resting or spore stage; also: this capsule with its contents. 2: a resistant cover about a parasite produced by the parasite or the host. (BRENDA Tissue and Enzyme Source Ontology, BTO_0000320)

Genes (477):
PKD1, PKD2, PKD1P6, PRKCSH, CLEC2A, USP6, PKHD1, SEC63, KRT7, NOTCH1, CYS1, PTH, NPHP1, MTOR, KRT20, POMGNT1, GNPDA2, GNRH1, PCNA, INVS, KRAS, TP53, RRAGB, CD79A, ENO2,
NRAS, CFTR, BAG1, NPHP4, ATL3, CST3, GNPDA1, SYP, ALPG, ALPL, ALPP, AFP, TG, GRPEL2, BAG5, AVPR2, FLCN, CALB2, HRAS, ARPP21, CTH, EXOC5, KRT17, KRT8, UBR5,
PPT2, PIP, IFT88, TSC2, FJX1, SACS, PGR, CD68, NPHP3, ALB, SMUG1, ESR1, RNF43, CD34, CRLF1, POMC, MUC5B, KRT19, CDH1, IGF1, CALCA, CST1, GRPEL1, BICD1, KRT5,
F8, KIF3A, PIK3C2A, MUC2, AQP2, CSN1S1, GPAT3, CRP, NKX2-1, EGFR, GCDH, SPINK1, PARD6A, TRIML1, GFAP, HNF1B, GPI, PTCH1, DNAH8, MMP2, PALM3, MUC1, ACP3, CD99, NEK8,
PRL, GGT1, SETD1A, MUC6, TNF, APOD, TNC, B2M, PAX2, KLK3, GNAS, REN, SST, FLNA, DPT, ENAM, KITLG, TGFB1, EIF2AK3, MMP9, VEGFA, ANXA13, VHL, KRT14, CDO1,
CTSL, PRKD3, ZBTB24, IL6, CHGA, PDPN, TPI1, FN1, ERBB2, OFD1, CUX1, CBS, KRT13, AMELX, TGFB2, PAAF1, MXI1, INS, CD4, ARID1A, PATJ, LRP3, CDKN2A, NOBOX, LYZ,
ANKS6, KRT9, GGT2P, UBA52, ATP10D, OMD, HBA2, TMEM67, RMI2, MAML2, TAF1C, AMELY, FLT1, SOHLH2, PROP1, FNIP2, NOP16, CKAP4, KRT16, GUSB, CELA1, CCND1, IL1A, HIF3A, DICER1,
PALS1, CCNJ, SPRR2D, MTFP1, TIMP2, PGRMC1, HSPA4, CNTN1, PRSS1, CXCL8, CELA3B, HBA1, CDC25A, TF, BAX, DCXR, ASPM, WT1, MLANA, CASP3, AMH, FTL, C1RL, MET, ALDOC,
IVL, CA9, CPLX4, MTMR6, FTH1, KRT18, ALDOB, SERPINA1, EPB42, AQP11, AQP1, TEF, PGF, SULT2A1, PMEL, CASR, CTNNB1, HSF4, CDC42, UMOD, TIMP1, ACE, AVP, TSPO, BMP2,
PRUNE2, ANK1, MEN1, PFN4, LRP4, TTR, MAPK8IP2, IKZF4, B3GAT1, RNASE2CP, GNPNAT1, TAF1B, FH, IFT140, CDON, ADCY2, FNIP1, CDH11, RAC3, PUS1, ZHX2, RAC1, SAA1, ANO1, CDC16,
AKT1, PTGS2, FGF7, SP7, STIL, ALDOA, ARF6, SFRP4, C3, FBXL20, PLG, RPS6KB1, PTGER4, VPS45, LCK, SRC, GSPT1, MYB, PFN2, CSAD, SCGB1A1, SS18, AHI1, IL1B, PFN1,
RMI1, UBIAD1, SLITRK6, NCOA1, PAX8, MMP1, MRI1, EPGN, TRIM71, FGFR2, SRCAP, CDX2, CC2D2A, SCRT1, PIDD1, GOT2, WASF2, IGFBP3, SAA4, ADCK2, SYNE2, LHX8, FIGLA, CHN2, TBX4,
PPP3R1, SEM1, GPR34, SHH, B3GLCT, CACTIN, LARGE1, HMCN1, IFT172, PEX16, IGFBP2, OR5AC2, GOT1, MDM2, PRCC, LY6D, DEFB1, PKD1L3, NELL1, UAP1, MKI67, LGALS3, ARID3B, MMP7, NUP155,
DDHD1, ARSH, UGP2, MGAM, WDR83, DPEP2, COPS2, PKM, SRM, STAT3, JADE1, ASTL, MRPL49, NDUFS2, TSC1, FOXN1, NONO, ANKK1, NF1, IGFBP1, LCN2, PEX3, LTF, CISH, HAVCR1,
CPN1, SLC7A11, CTSD, AR, RTN4, ELSPBP1, CTSB, HNF4A, IL1R1, CD5, HES1, RPS10, FGF23, ARL3, SAA2, TNFRSF11B, LHFPL5, HAX1, BSG, OCRL, HFM1, IFT20, AMBN, COPE, PPCS,
GPRC5B, ASRGL1, NOTCH2NLA, PAX1, ABCA1, PRKX, NOTCH2, HOXA10, AGO1, HMGA2, LARS1, F2, FGD1, ARL13B, PACS1, SPP1, NEK1, BEND5, PRSS21, MMD2, MPIG6B, NCAM1, LEF1, CHKB, SUDS3,
MMP14, PTHLH, TAP1, MKRN1, PRICKLE2, RARRES1, HK1, GAST, PLAAT3, FGF1, PTEN, FRZB, VANGL2, NCBP3, WDFY2, MAP3K9, CTSK, GSTA1, EDA, FLG, FREM2, THAP3, PARD6B, SMARCC2, COL6A1,
MAEL, MIB1, DUSP12, EARS2, GYPA, APOLD1, HLCS, PYGB, PYGL, SHROOM3, CALD1, CHMP2A, KRT10, PIGC, CSH1, MSLN, SEC13, PYGM, S100A9, ATP8A1, DAXX, ITGA2, KRT1, FCSK, SETD2,
LAMB2, MDH1, PTPRC, AZGP1, CSH2, ENG, GLIS2, USP9X, MCCC1, GPSM1, LGALS4, MMP3, STX7, RPL3, PACSIN2, FGF10, SLC25A19, PKLR, CDH3, KRT6B, PF4V1, FGF2, YWHAE, GSTA3, PGM3,
GSTA4, GSTA2
